# MP_ABSENT_MATURE_B_CELLS

Organism: Mus musculus
Source: MSigDB 2026.2.Mm, Mammalian Phenotype Ontology

absence of the mature form of a B cell, a type of lymphocyte whose defining characteristic is the expression of an immunoglobulin complex

Members (11):
- Btk (Bruton agammaglobulinemia tyrosine kinase)
- Cd22 (CD22 antigen)
- Cd79a (CD79A antigen (immunoglobulin-associated alpha))
- Ebf1 (early B cell factor 1)
- Ighm (immunoglobulin heavy constant mu)
- Pax5 (paired box 5)
- Prkdc (protein kinase, DNA activated, catalytic polypeptide)
- Rag1 (recombination activating 1)
- Rag2 (recombination activating gene 2)
- Spi1 (Spi-1 proto-oncogene)
- Xrcc6 (X-ray repair cross complementing 6)

Exact source: MP:0008212
